Organism: Homo sapiens
Source: Rat Genome Database Pathway Ontology annotations
Evidence codes: EXP inferred from experiment

Genes annotated directly: EXP from SMPDB (60):
- ABCC8 (ATP binding cassette subfamily C member 8)
- ABCC9 (ATP binding cassette subfamily C member 9)
- ADRB1 (adrenoceptor beta 1)
- AGTR1 (angiotensin II receptor type 1)
- ALG10B (ALG10 alpha-1,2-glucosyltransferase B)
- ATP1A1 (ATPase Na+/K+ transporting subunit alpha 1)
- ATP1A2 (ATPase Na+/K+ transporting subunit alpha 2)
- ATP1A3 (ATPase Na+/K+ transporting subunit alpha 3)
- ATP1A4 (ATPase Na+/K+ transporting subunit alpha 4)
- ATP1B1 (ATPase Na+/K+ transporting subunit beta 1)
- ATP1B2 (ATPase Na+/K+ transporting subunit beta 2)
- ATP1B3 (ATPase Na+/K+ transporting subunit beta 3)
- ATP1B4 (ATPase Na+/K+ transporting family member beta 4)
- ATP2A2 (ATPase sarcoplasmic/endoplasmic reticulum Ca2+ transporting 2)
- CACNA1C (calcium voltage-gated channel subunit alpha1 C)
- CACNA1G (calcium voltage-gated channel subunit alpha1 G)
- CACNA1H (calcium voltage-gated channel subunit alpha1 H)
- CACNA2D2 (calcium voltage-gated channel auxiliary subunit alpha2delta 2)
- CACNB1 (calcium voltage-gated channel auxiliary subunit beta 1)
- CALM1 (calmodulin 1)
- CHRM2 (cholinergic receptor muscarinic 2)
- DLG1 (discs large MAGUK scaffold protein 1)
- FXYD2 (FXYD domain containing ion transport regulator 2)
- HCN4 (hyperpolarization activated cyclic nucleotide gated potassium channel 4)
- ITPR1 (inositol 1,4,5-trisphosphate receptor type 1)
- KCNA5 (potassium voltage-gated channel subfamily A member 5)
- KCND3 (potassium voltage-gated channel subfamily D member 3)
- KCNE1 (potassium voltage-gated channel subfamily E regulatory subunit 1)
- KCNE2 (potassium voltage-gated channel subfamily E regulatory subunit 2)
- KCNH2 (potassium voltage-gated channel subfamily H member 2)
- KCNIP2 (potassium voltage-gated channel interacting protein 2)
- KCNJ11 (potassium inwardly rectifying channel subfamily J member 11)
- KCNJ2 (potassium inwardly rectifying channel subfamily J member 2)
- KCNJ3 (potassium inwardly rectifying channel subfamily J member 3)
- KCNJ4 (potassium inwardly rectifying channel subfamily J member 4)
- KCNJ5 (potassium inwardly rectifying channel subfamily J member 5)
- KCNJ8 (potassium inwardly rectifying channel subfamily J member 8)
- KCNK1 (potassium two pore domain channel subfamily K member 1)
- KCNQ1 (potassium voltage-gated channel subfamily Q member 1)
- MYLK (myosin light chain kinase)
- PLCB1 (phospholipase C beta 1)
- PLN (phospholamban)
- PRKACA (protein kinase cAMP-activated catalytic subunit alpha)
- PRKAR1A (protein kinase cAMP-dependent type I regulatory subunit alpha)
- RYR2 (ryanodine receptor 2)
- SCN5A (sodium voltage-gated channel alpha subunit 5)
- SLC8A1 (solute carrier family 8 member A1)
- SNTA1 (syntrophin alpha 1)
- SNTB1 (syntrophin beta 1)
- SNTB2 (syntrophin beta 2)
- TNNC1 (troponin C1, slow skeletal and cardiac type)
- TNNC2 (troponin C2, fast skeletal type)
- TNNI1 (troponin I1, slow skeletal type)
- TNNI2 (troponin I2, fast skeletal type)
- TNNI3 (troponin I3, cardiac type)
- TNNT1 (troponin T1, slow skeletal type)
- TNNT2 (troponin T2, cardiac type)
- TNNT3 (troponin T3, fast skeletal type)
- TPM1 (tropomyosin 1)
- TPM2 (tropomyosin 2)

Pathway: betaxolol pharmacodynamics pathway
The pathway of betaxolol-target interaction and of the biochemical or physiological responses to drug. The drug is a selective antagonist of beta adrenergic type 1 receptor used in the treatment of hypertension and glaucoma. Genetic variations can cause differences in the response of the organism to the drug.
Identifier: PW:0002162
Parent terms: is a betaxolol drug pathway
